# positive regulation of locomotion

Organism: Homo sapiens
Source: Harmonizome dataset GO Biological Process Annotations 2025
Set type: biological process
Association: gene-biological process associations from curated gene annotations
Measurement: association by literature curation

Any process that activates or increases the frequency, rate or extent of locomotion of a cell or organism. (Gene Ontology, GO_0040017)

Genes (33):
CFAP20 DUOXA2 TREM2 CAVIN1 CCL21 P2RY12 PDGFRB POPDC1 AKT2 TWIST1 NTN1 CCR7 DUOX2 RARRES2 CCL19 THBS1 STX4 PPM1F CXCR3 TRIM32 SPOCK2 F2RL1 DUOX1 PDGFB PHPT1
CCDC25 TGFB1 C1QTNF8 CSF1R PDGFRA AIF1 STX3 CCL26

Link: http://amigo.geneontology.org/amigo/term/GO:0040017
